Gene list: Echovirus E3 2A
Species: Homo sapiens
Database: Enrichr library Virus-Host PPI P-HIPSTer 2020
Set type: human proteins that interact, or are predicted to interact, with a virus or viral protein
Resource: http://phipster.org/

Genes (13):
- ATM (ATM serine/threonine kinase)
- CD55 (CD55 molecule (Cromer blood group))
- GRB2 (growth factor receptor bound protein 2)
- SFN (stratifin)
- SRC (SRC proto-oncogene, non-receptor tyrosine kinase)
- STAT1 (signal transducer and activator of transcription 1)
- STAT3 (signal transducer and activator of transcription 3)
- YWHAB (tyrosine 3-monooxygenase/tryptophan 5-monooxygenase activation protein beta)
- YWHAE (tyrosine 3-monooxygenase/tryptophan 5-monooxygenase activation protein epsilon)
- YWHAG (tyrosine 3-monooxygenase/tryptophan 5-monooxygenase activation protein gamma)
- YWHAH (tyrosine 3-monooxygenase/tryptophan 5-monooxygenase activation protein eta)
- YWHAQ (tyrosine 3-monooxygenase/tryptophan 5-monooxygenase activation protein theta)
- YWHAZ (tyrosine 3-monooxygenase/tryptophan 5-monooxygenase activation protein zeta)
